Organism: Homo sapiens
Source: Gene Ontology annotations
Aspect: biological process
Evidence codes: IEA electronic annotation

Genes annotated directly (1):
- AP2M1 (adaptor related protein complex 2 subunit mu 1): involved in, IEA

Further genes annotated to more specific terms (144):
- AMPH (amphiphysin)
- AP1G1 (adaptor related protein complex 1 subunit gamma 1)
- AP2A1 (adaptor related protein complex 2 subunit alpha 1)
- AP2A2 (adaptor related protein complex 2 subunit alpha 2)
- AP2B1 (adaptor related protein complex 2 subunit beta 1)
- AP2S1 (adaptor related protein complex 2 subunit sigma 1)
- AP3B2 (adaptor related protein complex 3 subunit beta 2)
- AP3D1 (adaptor related protein complex 3 subunit delta 1)
- AP3M1 (adaptor related protein complex 3 subunit mu 1)
- AP3M2 (adaptor related protein complex 3 subunit mu 2)
- AP3S1 (adaptor related protein complex 3 subunit sigma 1)
- AP3S2 (adaptor related protein complex 3 subunit sigma 2)
- ARF6 (ARF GTPase 6)
- ATG7 (autophagy related 7)
- ATP6AP1 (ATPase H+ transporting accessory protein 1)
- ATP6AP2 (ATPase H+ transporting accessory protein 2)
- ATP6V0A1 (ATPase H+ transporting V0 subunit a1)
- ATP6V0A4 (ATPase H+ transporting V0 subunit a4)
- ATP6V0C (ATPase H+ transporting V0 subunit c)
- ATP6V0D1 (ATPase H+ transporting V0 subunit d1)
- ATP6V1A (ATPase H+ transporting V1 subunit A)
- ATP6V1B1 (ATPase H+ transporting V1 subunit B1)
- ATP6V1B2 (ATPase H+ transporting V1 subunit B2)
- ATP6V1C1 (ATPase H+ transporting V1 subunit C1)
- ATP6V1D (ATPase H+ transporting V1 subunit D)
- ATP6V1F (ATPase H+ transporting V1 subunit F)
- ATP6V1G1 (ATPase H+ transporting V1 subunit G1)
- ATP6V1G2 (ATPase H+ transporting V1 subunit G2)
- ATP6V1G3 (ATPase H+ transporting V1 subunit G3)
- ATP6V1H (ATPase H+ transporting V1 subunit H)
- BIN1 (bridging integrator 1)
- BLOC1S6 (biogenesis of lysosomal organelles complex 1 subunit 6)
- BLTP1 (bridge-like lipid transfer protein family member 1)
- BRSK1 (BR serine/threonine kinase 1)
- BSN (bassoon presynaptic cytomatrix protein)
- BTBD8 (BTB domain containing 8)
- CADPS (calcium dependent secretion activator)
- CADPS2 (calcium dependent secretion activator 2)
- CALY (calcyon neuron specific vesicular protein)
- CANX (calnexin)
- CAPN2 (calpain 2)
- CDH2 (cadherin 2)
- CDK5 (cyclin dependent kinase 5)
- CLCN3 (Cl-/H+ antiporter 3)
- CLTA (clathrin light chain A)
- CLTB (clathrin light chain B)
- CPLX1 (complexin 1)
- CPLX2 (complexin 2)
- CPLX3 (complexin 3)
- CPLX4 (complexin 4)
- CTBP1 (C-terminal binding protein 1)
- CTNNB1 (catenin beta 1)
- DIAPH1 (diaphanous related formin 1)
- DNAJC5 (DnaJ heat shock protein family (Hsp40) member C5)
- DNAJC6 (DnaJ heat shock protein family (Hsp40) member C6)
- DNM1 (dynamin 1)
- DNM2 (dynamin 2)
- DNM3 (dynamin 3)
- DOC2A (double C2 domain alpha)
- DOC2B (double C2 domain beta)
- EFR3A (EFR3 homolog A)
- EPS15 (epidermal growth factor receptor pathway substrate 15)
- EPS15L1 (epidermal growth factor receptor pathway substrate 15 like 1)
- FCHO2 (FCH and mu domain containing endocytic adaptor 2)
- GAK (cyclin G associated kinase)
- GIT1 (GIT ArfGAP 1)
- GIT2 (GIT ArfGAP 2)
- ITSN1 (intersectin 1)
- ITSN2 (intersectin 2)
- MX1 (MX dynamin like GTPase 1)
- MX2 (MX dynamin like GTPase 2)
- MYO6 (myosin VI)
- NAPA (NSF attachment protein alpha)
- NLGN1 (neuroligin 1)
- NLGN3 (neuroligin 3)
- NRXN1 (neurexin 1)
- OPHN1 (oligophrenin 1)
- OTOF (otoferlin)
- PACSIN1 (protein kinase C and casein kinase substrate in neurons 1)
- PCLO (piccolo presynaptic cytomatrix protein)
- PIK3C3 (phosphatidylinositol 3-kinase catalytic subunit type 3)
- PIP5K1C (phosphatidylinositol-4-phosphate 5-kinase type 1 gamma)
- PLD2 (phospholipase D2)
- PPFIA3 (PPFI scaffold protein A3)
- PRRT2 (proline rich transmembrane protein 2)
- RAB27B (RAB27B, member RAS oncogene family)
- RAB3A (RAB3A, member RAS oncogene family)
- RAB5A (RAB5A, member RAS oncogene family)
- RIMS1 (regulating synaptic membrane exocytosis 1)
- RIMS2 (regulating synaptic membrane exocytosis 2)
- RIMS3 (regulating synaptic membrane exocytosis 3)
- RPH3A (rabphilin 3A)
- RPH3AL (rabphilin 3A like (without C2 domains))
- SCRIB (scribble planar cell polarity protein)
- SH3GL1 (SH3 domain containing GRB2 like 1, endophilin A2)
- SH3GL2 (SH3 domain containing GRB2 like 2, endophilin A1)
- SLC17A5 (solute carrier family 17 member 5)
- SLC17A6 (solute carrier family 17 member 6)
- SLC17A7 (solute carrier family 17 member 7)
- SLC17A8 (solute carrier family 17 member 8)
- SLC18A1 (solute carrier family 18 member A1)
- SLC18A2 (solute carrier family 18 member A2)
- SLC32A1 (solute carrier family 32 member 1)
- SNAP23 (synaptosome associated protein 23)
- SNAP25 (synaptosome associated protein 25)
- SNAP29 (synaptosome associated protein 29)
- SNAP47 (synaptosome associated protein 47)
- SNAPIN (SNAP associated protein)
- SNCA (synuclein alpha)
- SNCB (synuclein beta)
- SNCG (synuclein gamma)
- STON1 (stonin 1)
- STON2 (stonin 2)
- STX11 (syntaxin 11)
- STX19 (syntaxin 19)
- STX1A (syntaxin 1A)
- STX1B (syntaxin 1B)
- STX2 (syntaxin 2)
- STXBP1 (syntaxin binding protein 1)
- STXBP2 (syntaxin binding protein 2)
- STXBP3 (syntaxin binding protein 3)
- SV2A (synaptic vesicle glycoprotein 2A)
- SYN1 (synapsin I)
- SYN2 (synapsin II)
- SYN3 (synapsin III)
- SYNDIG1 (synapse differentiation inducing 1)
- SYNJ1 (synaptojanin 1)
- SYNJ2 (synaptojanin 2)
- SYT1 (synaptotagmin 1)
- SYT11 (synaptotagmin 11)
- SYT12 (synaptotagmin 12)
- SYT13 (synaptotagmin 13)
- SYT2 (synaptotagmin 2)
- SYT4 (synaptotagmin 4)
- SYT5 (synaptotagmin 5)
- SYT7 (synaptotagmin 7)
- SYT8 (synaptotagmin 8)
- SYT9 (synaptotagmin 9)
- UNC13A (unc-13 homolog A)
- UNC13B (unc-13 homolog B)
- UNC13C (unc-13 homolog C)
- VAMP2 (vesicle associated membrane protein 2)
- WNT3A (Wnt family member 3A)
- WNT7A (Wnt family member 7A)

GO term: vesicle-mediated transport in synapse
Any vesicle-mediated transport that occurs in a synapse.
Identifier: GO:0099003
Parent terms: is a vesicle-mediated transport
Child terms with annotated genes: synaptic vesicle exocytosis (53); synaptic vesicle budding from endosome (3); postsynaptic neurotransmitter receptor internalization (9); synaptic vesicle cycle (141); clathrin-dependent synaptic vesicle endocytosis (2)
